myeloid, dendritic cell activation via NFkB (II) (M43.1)
Homo sapiens, Blood transcription modules (Li and others, 2014)

Genes (14):
BCL3, BIRC3, CCL5, EBI3, FUT7, ICAM1, IL1RN, IL23A, LTB, NFKB2, NFKBIA, PRKCD, RELB, TNIP3
